Organism: Homo sapiens
Source: DSigDB
Evidence: approved drug, PubChem bioassay activity

Targets (17):
- SCN10A (sodium voltage-gated channel alpha subunit 10)
- NR3C1 (nuclear receptor subfamily 3 group C member 1): Potency 6.74 uM; Ratio Potency (uM) 7.67697 uM; Potency 25.1189 uM
- CYP2C19 (cytochrome P450 family 2 subfamily C member 19)
- CYP1A2 (cytochrome P450 family 1 subfamily A member 2)
- SCN7A (sodium voltage-gated channel alpha subunit 7)
- CYP2C9 (cytochrome P450 family 2 subfamily C member 9)
- SCN4A (sodium voltage-gated channel alpha subunit 4)
- CYP2D6 (cytochrome P450 family 2 subfamily D member 6 (gene/pseudogene))
- SCN9A (sodium voltage-gated channel alpha subunit 9): IC50 22.0 uM
- SCN3A (sodium voltage-gated channel alpha subunit 3)
- SCN5A (sodium voltage-gated channel alpha subunit 5)
- SCN2A (sodium voltage-gated channel alpha subunit 2)
- CYP3A4 (cytochrome P450 family 3 subfamily A member 4)
- SCN8A (sodium voltage-gated channel alpha subunit 8)
- SCN11A (sodium voltage-gated channel alpha subunit 11)
- AR (androgen receptor): Ratio Potency (uM) 4.41903 uM; Potency 5.3538 uM; Potency 7.9433 uM; Potency 11.8832 uM
- SCN1A (sodium voltage-gated channel alpha subunit 1)

Compound: carbamazepine
